# fatty-acyl-CoA biosynthetic process

Organism: Sus scrofa
Source: Gene Ontology annotations
Aspect: biological process
Evidence codes: IBA biological aspect of ancestor; NAS non-traceable author statement

The chemical reactions and pathways resulting in the formation of a fatty-acyl-CoA, any derivative of coenzyme A in which the sulfhydryl group is in thiolester linkage with a fatty-acyl group.

Genes annotated directly (1):
- GCDH (glutaryl-CoA dehydrogenase): involved in, IBA

Complexes and other annotated entities (1):
- Fatty acid synthase complex: involved in, NAS PMID:39979457

Further genes annotated to more specific terms (9):
ACAT1, ACSL1, ACSL5, ELOVL1, ELOVL3, ELOVL4, ELOVL5, ELOVL6, ELOVL7

Identifier: GO:0046949
Synonyms: fatty acyl CoA biosynthetic process; fatty-acyl-CoA anabolism; fatty-acyl-CoA biosynthesis; fatty-acyl-CoA formation; fatty-acyl-CoA synthesis
Parent terms: is a fatty-acyl-CoA metabolic process; is a acyl-CoA biosynthetic process; is a fatty acid derivative biosynthetic process
Child terms with annotated genes: long-chain fatty-acyl-CoA biosynthetic process (8); propionyl-CoA biosynthetic process (1)
